# GATA1 (GATA binding protein 1)

Organism: Homo sapiens
Source: ChEA3 tissue library, muscle
Content: genes co-expressed with the factor in samples of this tissue

Co-expressed genes (300):
EDA HIF3A CAPN6 TSPAN12 DRD5P1 PEG10 COL6A6 MAGEL2 ITM2A PLP1 CHODL DCAF12L2 IGSF1 NRK C1QTNF3 KLHL13 DBX1 PRDM11 FNDC1 EMILIN3 DCAF12L1 KRT39 PRR32 INS-IGF2 TPPP3
ARHGAP36 CNTNAP4 SDK2 PARM1 CALCR C1QTNF2 NNAT SPSB4 PRND AUTS2 ENPP6 ARK2C HBG2 LSM3P3 BRD3 AC240274.1 SHISA6 SEMA6A GPC4 PROM1 MSL1 ERBB3 TACR3 ZNF704 ARMCX4
PEG3 MADCAM1 TTYH2 CLCN5 IL17B OGN IL17RD PROKR1 MYL5 CCDC8 GCG FXYD6 HBA2 OTOF DUSP16 ATXN7L3B MYH3 PLAGL1 CSRNP3 GPR37 DIPK1C VWA5A CCN3 HBG1 ARVCF
LMTK1 LY6H MATN2 CETP GNAS MRAP2 MYO16 NEURL1B PRTN3 COL11A2 KRT40 C1orf105 EPB41L3 NHSL1 SLC15A2 SOSTDC1 CASD1 IGDCC4 TCEAL7 CD34 SQSTM1P1 ZNF436 GATM ADGRL1 EFS
PRRC2B ERBB2 ZNRF3 FGF18 RNF150 ITGA9 N4BP3 MYH8 COL20A1 CACNG4 TMEM26 DCHS2 DCHS1 IL20RA MAGED2 NDN BCL9 PALM2AKAP2 ZNF711 TRIM10 PHC1 LRTM1 FGFRL1 UCMA COL21A1
APLNR NID1 ARID1A GAS7 PBX2 IGSF3 DNMT3A NRXN1 SMO DSCAM BCAM ZCCHC3 KIF24 KERA LRRC4B PAFAH2 TNMD KCNE5 INKA2 CACNA1G FHDC1 HBM FZD10 EPB42 DCAF12
NECTIN1 SEPTIN4 PRXL2A FGF4 SLC7A10 TIA1 ADAM22 MPO ATP11A MARK1 WDR44 NAB1 CTNNBIP1 VPREB1 CA10 KCNJ8 CACNA2D2 AQP12B KCNF1 IL11RA IL3RA MKRN1 STAC GALNT17 GABBR1
TCAF1 PTPRD PJA1 DCX RIMKLB KREMEN1 PNMA8A RASSF5 EHD4 RTN4R TSPAN18 ADAMTS19 BTRC GSE1 CIRBP FAM171A2 TGIF2 AVPR1B ZBTB46 CDKN1C ZBTB5 ANKRD50 SEMA6D DACH1 ATP1B4
SLC29A4 DAG1 TIMD4 RIMS4 ARHGAP33 AFAP1L1 UGT3A1 ALAS2 SAGE2P PRRT4 MED12 PDE6B DCAF7 SNCA EXTL3 RAP2C ASPN PUM2 HS6ST2 CIMIP2C COL27A1 LYVE1 GJA4 PCDH12 RNF44
FBN3 OBSL1 ADGRL3 ZBTB34 ZSCAN18 MBTD1 EFNA1 NCOA1 DEFA3 HBE1 SHANK1 FAM222A SOX10 NLGN3 EMILIN2 KCNMB2 HMGCLL1 OIT3 SPHKAP GPX7 MAPK4 GNB3 ZBTB10 HDAC6 MC5R
FOXO6 ZNF516 AGAP1 SREBF2 NOTCH1 BCORL1 RALGDS ISOC1 SPRY1 VWA1 GGA2 HBA1 ZNF521 FTH1P22 ASXL1 KDM3B UNC5CL SAMD1 CASKIN2 PPP1R13B CERS4 SMIM10L2A SETD5 RP11-415I12.2 HRH3
DVL3 FOS SEPTIN5 LCN10 ASTN1 SHC2 PVALEF CLSTN3 PAX7 ATP1B2 ITGB1BP2 AHDC1 RAB9B PRG3 GP9 RNF144A CASKIN1 CERS6 KLHL23 DUSP8 ADNP ZNF467 ADGRB2 CNTN1 CRAMP1
